Organism: Gallus gallus
Source: Gene Ontology annotations
Aspect: molecular function
Evidence codes: IBA biological aspect of ancestor; IEA electronic annotation

Genes annotated directly (2):
- BPNT1 (3'(2'), 5'-bisphosphate nucleotidase 1): enables, IEA
- INPP1 (inositol polyphosphate-1-phosphatase): enables, IBA

GO term: inositol-1,4-bisphosphate 1-phosphatase activity
Catalysis of the reaction: 1D-myo-inositol 1,4-bisphosphate + H2O = 1D-myo-inositol 4-phosphate + phosphate.
Identifier: GO:0004441
Parent terms: is a inositol bisphosphate phosphatase activity
